# Cholestasis-edema syndrome, Norwegian type

Organism: Homo sapiens
Source: DisGeNET, all sources
Class: Disease or Syndrome

Score below 0.1, mostly text-mined (14):
LCS1 CD1A NOTCH1 S100A1 S100B SOD1 TP53 ARHGEF5 TIMELESS HAVCR1 CD207 HAVCR2 TIMD4 CCBE1

UMLS: C0268314
